Organism: Mus musculus
Source: PathWhiz, Enrichment Map gene sets
Note: members projected from human orthologs

Genes (27):
- Atp1b1 (ATPase, Na+/K+ transporting, beta 1 polypeptide)
- Slc7a7 (solute carrier family 7 (cationic amino acid transporter, y+ system), member 7)
- Slc12a3 (solute carrier family 12, member 3)
- Atp1a3 (ATPase, Na+/K+ transporting, alpha 3 polypeptide)
- Scnn1g (sodium channel, nonvoltage-gated 1 gamma)
- Slc7a8 (solute carrier family 7 (cationic amino acid transporter, y+ system), member 8)
- Clcnkb (chloride channel, voltage-sensitive Kb)
- Slc3a1 (solute carrier family 3, member 1)
- Atp1b3 (ATPase, Na+/K+ transporting, beta 3 polypeptide)
- Slc22a2 (solute carrier family 22 (organic cation transporter), member 2)
- Slc7a6 (solute carrier family 7 (cationic amino acid transporter, y+ system), member 6)
- Slc1a1 (solute carrier family 1 (neuronal/epithelial high affinity glutamate transporter, system Xag), member 1)
- Slc7a9 (solute carrier family 7 (cationic amino acid transporter, y+ system), member 9)
- Atp1a1 (ATPase, Na+/K+ transporting, alpha 1 polypeptide)
- Atp1a2 (ATPase, Na+/K+ transporting, alpha 2 polypeptide)
- Slc38a4 (solute carrier family 38, member 4)
- Slc12a1 (solute carrier family 12, member 1)
- Nr3c2 (nuclear receptor subfamily 3, group C, member 2)
- Slc7a5 (solute carrier family 7 (cationic amino acid transporter, y+ system), member 5)
- Slc12a6 (solute carrier family 12, member 6)
- Atp1b2 (ATPase, Na+/K+ transporting, beta 2 polypeptide)
- Slc6a20a (solute carrier family 6 (neurotransmitter transporter), member 20A)
- Scnn1b (sodium channel, nonvoltage-gated 1 beta)
- Scnn1a (sodium channel, nonvoltage-gated 1 alpha)
- Slc14a2 (solute carrier family 14 (urea transporter), member 2)
- Slc3a2 (solute carrier family 3 (activators of dibasic and neutral amino acid transport), member 2)
- Slc22a6 (solute carrier family 22 (organic anion transporter), member 6)

Pathway: Cystinuria
Identifier: PW000700
